pacs2
Homo sapiens, Harmonizome dataset GeneRIF Biological Term Annotations

phosphofurin acidic cluster sorting protein 2.  (NCBI Entrez Gene Database, 23241)

Set type: biological term
Association: gene-biological term associations from literature-supported statements describing functions of genes
Measurement: association by literature curation

Genes (11):
AKT1 BAX BCL2L11 BIRC2 BIRC3 CANX KAT2B PACS1 PACS2 TADA3 TNFSF10
